Relations of Homo sapiens DEDD in curated interaction databases, through Pathway Commons

DEDD interacts with ABCA9 (IntAct) [PMID 20195357]; APLP2 (IntAct/BioGRID) [PMID 20195357]; APP (BioGRID) [PMID 21244100, 21832049]; ARID4A (IntAct) [PMID 20195357]; ATP6V1E1 (IntAct) [PMID 20195357]; BATF2 (IntAct/BioGRID) [PMID 21988832]; CASP10 (BioGRID/HPRD) [PMID 12527898]; CASP3 (HPRD) [PMID 12235123]; CASP8 (BioGRID/HPRD) [PMID 9774341, 11965497, 12527898]; CCDC59 (IntAct/BioGRID) [PMID 17353931]; CCNB1 (IntAct/DIP) [PMID 17283331]; CCZ1 (IntAct) [PMID 20195357]; CCZ1B (IntAct) [PMID 20195357]; CDK1 (IntAct/DIP) [PMID 17283331]; CFLAR (BioGRID/HPRD) [PMID 11741985, 11965497]; CFTR (IntAct) [PMID 36012204]; CHAF1B (BioGRID) [PMID 33961781]; DEDD2 (BioGRID) [PMID 11965497, 12527898]; DNAJC3 (BioGRID) [PMID 33961781]; DYNLL1 (BioGRID) [PMID 33961781]; DYNLL2 (BioGRID) [PMID 33961781]; ENO1 (BioGRID) [PMID 22658674]; FADD (BioGRID/HPRD) [PMID 9774341, 11741985]; FBXO38 (BioGRID) [PMID 30804394, 35813202]; GTF3C1 (HPRD) [PMID 11965497].
DEDD interacts with GTF3C3 (BioGRID) [PMID 11965497]; HNF4A (BIND) [PMID 14988562]; HOXD4 (IntAct/BioGRID) [PMID 20211142]; KHK (IntAct/BioGRID) [PMID 17353931]; KRT18 (BioGRID/HPRD) [PMID 12235123]; KRT8 (HPRD) [PMID 12235123]; LTV1 (IntAct) [PMID 20195357]; NXF1 (BioGRID) [PMID 22658674]; PAM (IntAct) [PMID 20195357]; RANBP3 (IntAct/BioGRID) [PMID 17353931]; RBX1 (BioGRID) [PMID 33961781]; RSRC2 (IntAct) [PMID 20195357]; SERPINI1 (IntAct) [PMID 20195357]; SHMT1 (BioGRID) [PMID 21988832]; SKP1 (BioGRID) [PMID 33961781]; SMAD3 (IntAct/BioGRID) [PMID 20553715]; TCEAL5 (IntAct) [PMID 20195357]; TRIM25 (BioGRID) [PMID 29117863]; USP20 (HPRD) [PMID 11965497]; USP22 (IntAct/BioGRID) [PMID 19615732]; USP7 (IntAct) [PMID 20195357].